Organism: Homo sapiens
Source: Probes & Drugs

Targets (14):
- CDK2 (cyclin dependent kinase 2): biochemical pActivity 5.9
- CHUK (component of inhibitor of nuclear factor kappa B kinase complex): biochemical pActivity 6.01
- CLK2 (CDC like kinase 2): biochemical pActivity 5.5
- CLK4 (CDC like kinase 4): biochemical pActivity 6.0
- ITK (IL2 inducible T cell kinase): biochemical pActivity 6.0
- MAP4K2 (mitogen-activated protein kinase kinase kinase kinase 2): biochemical pActivity 5.4
- MAP4K4 (mitogen-activated protein kinase kinase kinase kinase 4): biochemical pActivity 5.4
- MAP4K5 (mitogen-activated protein kinase kinase kinase kinase 5): biochemical pActivity 5.1
- MAPK10 (mitogen-activated protein kinase 10): biochemical pActivity 5.48
- MAPK8 (mitogen-activated protein kinase 8): biochemical pActivity 6.26
- MAPK9 (mitogen-activated protein kinase 9): biochemical pActivity 5.4
- PASK (PAS domain containing serine/threonine kinase): biochemical pActivity 6.0
- PRKD3 (protein kinase D3): biochemical pActivity 5.4
- SRPK1 (SRSF protein kinase 1): biochemical pActivity 5.8

Compound: PD186889
